Compound: BAY-184
Species: Homo sapiens
Database: Probes & Drugs

Targets (4):
- KAT6B (lysine acetyltransferase 6B): biochemical pActivity 7.08; cellular pActivity 7.08
- KAT7 (lysine acetyltransferase 7): cellular pActivity 5.97
- KAT5 (lysine acetyltransferase 5): cellular pActivity 4.84
- KAT6A (lysine acetyltransferase 6A): biochemical pActivity 7.15; cellular pActivity 6.78
